growth hormone activity
Homo sapiens, Gene Ontology annotations

The action characteristic of growth hormone, a peptide hormone that is secreted by the anterior pituitary or the placenta into the circulation, and binds to membrane receptors in target tissues to stimulate body growth.

Identifier: GO:0070186
Synonyms: GH activity
Parent terms: is a hormone activity
Aspect: molecular function
Evidence codes: IDA direct assay

Genes annotated directly (1):
- GH1 (growth hormone 1): enables, IDA PMID:1549776; IDA (part of growth hormone receptor signaling pathway) PMID:8063815; IDA PMID:8943276
